Organism: Caenorhabditis elegans
Source: WormEnrichr library GO Biological Process GeneRIF Predicted zscore
Set type: genes predicted for the term from their co-expression with genes already linked to it

Genes (200):
abts-3, aex-3, aex-6, arcp-1, ast-1, bug-1, C06E7.2, C29H12.6, C33A12.4, C46C11.3, C46H11.10, C50C3.5, cah-2, cah-6, cal-2, cal-4, calf-1, capa-1, ccb-1, cdka-1, cha-1, che-2, cka-2, ckk-1, cmk-1,
cpna-5, crf-1, daf-37, DH11.5, dmsr-1, dop-5, drn-1, droe-4, exp-2, F07A5.4, F10E7.9, F20D6.8, F21C10.3, F22F1.3, F25E5.16, F28E10.1, F32B4.5, F46B6.9, F53C3.5, F54E4.3, F57B7.2, F58H1.7, flp-1, flp-11, flp-13,
flp-14, flp-15, flp-18, flp-19, flp-2, flp-21, flp-24, flp-25, flp-26, flp-27, flp-28, flp-3, flp-34, flp-4, flp-7, flp-9, fmil-1, gar-2, glb-13, glb-24, glc-3, glr-5, gogo-1, gpa-7, gpr-158,
H01G02.3, hst-3.2, ilys-4, ins-18, jip-1, jnk-1, K02F2.5, K09F5.6, kcnl-1, kcnl-4, kvs-2, ldb-1, lgc-39, lim-4, lite-1, M03C11.1, M04D8.7, madd-2, madd-4, magu-3, mapk-15, marc-5, mfsd-6, mihp-1, mihp-2,
ncx-4, nlp-1, nlp-13, nlp-14, nlp-17, nlp-18, nlp-3, nlp-47, nlp-50, nlp-55, nlp-57, nlp-7, nlp-71, nlp-8, nlp-80, nlp-9, nlp-99, nlr-1, npr-2, npr-25, npr-29, nrsn-1, nrx-1, nssp-10, nssp-19,
nssp-28, nssp-3, nssp-30, nssp-44, nssp-45, nssp-51, nssp-52, nssp-60, nssp-63, nssp-64, nssp-70, nssp-80, ntc-1, pag-3, pdf-1, pdf-2, pdl-1, pgal-1, pghm-1, plx-2, ptp-3, R13H4.5, rab-28, rab-3, rbf-1,
rgs-1, sad-1, sbt-1, seb-3, shk-1, shw-1, sng-1, snt-4, sol-1, sphr-1, srsy-2, ssr-2, stn-1, sto-2, sto-6, sue-1, syd-1, syd-9, syg-1, T09B9.3, T12A7.2, T27A10.2, tag-180, tpan-1, trh-1,
trk-1, tsp-7, twk-43, tyra-3, unc-1, unc-14, unc-30, unc-41, unc-73, unc-86, unc-9, VM106R.1, W03G11.4, W05H12.1, Y106G6G.2, Y73F8A.5, Y97E10AR.1, Y9C2UA.1, zag-1, ZC581.9, zig-5, ZK1067.4, ZK265.7, ZK287.1, znf-474

Set: vulval location (GO:0034608)
